GO term: lipid hydroperoxide transport
Species: Sus scrofa
Database: Gene Ontology annotations
Description: The directed movement of a lipid hydroperoxide into, out of or within a cell, or between cells, by means of some agent such as a transporter or pore.
Identifier: GO:1901373
Parent terms: is a lipid transport
Aspect: biological process
Evidence codes: IEA electronic annotation

Genes annotated directly (1):
- UCP3 (uncoupling protein 3): involved in, IEA
